# Martsolf syndrome 1

Organism: Rattus norvegicus
Source: Alliance of Genome Resources disease annotations
Evidence codes: IEA electronic annotation

A syndrome characterized by intellectual deficit, congenital cataract, and hypogonadotropic hypogonadism that has material basis in homozygous or compound heterozygous mutation in RAB3GAP2 on chromosome 1q41.

Associated genes (1):
- Rab3gap2 (RAB3 GTPase activating non-catalytic protein subunit 2): implicated via orthology, IEA based on RAB3GAP2 (Hsa)

Identifier: DOID:0111586
Synonyms: MARTS1
Parent terms: is a Martsolf Syndrome
